Organism: Arabidopsis thaliana
Source: Gene Ontology annotations
Aspect: biological process
Evidence codes: IDA direct assay; IEA electronic annotation; IGI genetic interaction; IMP mutant phenotype; TAS traceable author statement

Genes annotated directly (12):
- 4CL1 (4-coumarate:CoA ligase 1): acts upstream of or within, TAS PMID:10417722
- 4CL2 (4-coumarate:CoA ligase 2): acts upstream of or within, TAS PMID:10417722
- 4CL3 (4-coumarate:CoA ligase 3): acts upstream of or within, TAS PMID:10417722
- 4CL8 (AMP-dependent synthetase and ligase family protein): involved in, IDA PMID:39560789
- AT4G19010 (AMP-dependent synthetase and ligase family protein): involved in, IDA PMID:39560789
- ATR1 (P450 reductase 1): acts upstream of or within, IDA PMID:9235908 | involved in, IEA
- ATR2 (P450 reductase 2): acts upstream of or within, IDA PMID:9235908; IDA PMID:9449848 | involved in, IDA PMID:9235908; IEA
- C4H (cinnamate-4-hydroxylase): acts upstream of or within, IMP PMID:19682296; IMP PMID:28505373
- LAC17 (laccase 17): acts upstream of or within, IMP PMID:21447792
- REF4 (reduced epidermal fluorescence 4): acts upstream of or within, IMP PMID:18430946
- SNG1 (sinapoylglucose 1): acts upstream of or within, IDA PMID:10948250
- UGT73C7 (UDP-glucosyl transferase 73C7): acts upstream of or within, IGI with UGT73C7 PMID:33866633

Further genes annotated to more specific terms (130):
4CL5 BGLU47 DWF1 AT1G05250 TT10 BGLU21 LAC3 CCR2 CAD5 AT3G55230 ESB1 RWP1 IRX12 GXMT1 LAC16 AT3G45070 BGLU40 LAC14 AT1G07730 CYP98A3 MYBL2 AT1G47400 AT4G26220 AT3G12900 AT4G39230
PRR2 FAR1 LAC10 TRA2 ALDH2C4 AT1G28680 TSM1 AT5G01050 BDG1 LAC7 LAC8 MYB63 CYP86B1 TT12 PAL2 LAC5 LDOX DIR6 DFB ELI3-1 AT1G31720 AT4G11190 MYB58 eEF-1Bb1 ALP
AT4G19370 AT4G13580 CTL2 ELI3-2 GT72B1 CYP82C4 TT2 ABCG11 LAC1 LAC11 UGT72E2 AT1G47395 BGLU41 MYB3 AT2G41480 FAR4 CYP86A1 MYB92 BGLU46 CAD1 PRX52 CAD6 KCS2 MYB39 PRR1
AT3G24020 BGAL8 FAR7 AT4G11180 CER9 CAD2 PAL3 AT1G55290 OMT1 ABCG20 AT5G64120 CAD9 HCT TT4 AT2G39430 LAC12 AT1G75280 DGD1 CCR1 AT2G22420 ABCG6 AT3G13610 CCoAOMT1 PAL1 AHA10
UGT72E1 GPAT5 AT1G75300 ATCAD4 FAR5 AT3G45310 RPK2 AT5G66390 PAL4 ABCG2 FAH1 UGT78D2 ABCG37 CAD3 AT1G75290 AT4G34540 LAC13 APX1 FAR8 LAC2 LAC6 DIR5 MTO3 FACT AT4G11210
BGLU45 PEN3 CCOAMT AT5G12270 UGT84A2

GO term: phenylpropanoid metabolic process
The chemical reactions and pathways involving aromatic derivatives of trans-cinnamic acid.
Identifier: GO:0009698
Synonyms: phenylpropanoid metabolism
Parent terms: is a secondary metabolic process
Child terms with annotated genes: phenylpropanoid biosynthetic process (101); cinnamic acid ester metabolic process (2); cinnamic acid metabolic process (6); coumarin metabolic process (14); lignan metabolic process (13); lignin metabolic process (69); phenylpropanoid catabolic process (18)
